RP11-372K14.2
Homo sapiens, miEAA, NPInter mature

microRNAs (9):
hsa-miR-140-3p hsa-miR-199a-5p hsa-miR-199b-5p hsa-miR-221-3p hsa-miR-223-3p hsa-miR-33a-3p hsa-miR-33b-3p hsa-miR-488-3p hsa-miR-6835-3p
